Organism: Homo sapiens
Source: Orphanet rare diseases and associated genes

Associated genes (1):
- HNRNPDL (heterogeneous nuclear ribonucleoprotein D like): disease-causing germline mutation(s), PMID:24647604

Disease: HNRNPDL-related limb-girdle muscular dystrophy D3
A rare, mild subtype of autosomal dominant limb-girdle muscular dystrophy characterized by a typically adult onset of mild, progressive, proximal weakness of pelvic and shoulder girdle muscles and progressive, permanent finger and toes flexion limitation without flexion contractures. Normal to highly elevated creatine kinase serum levels are observed.
Identifier: ORPHA:55596
Parent terms: is a Autosomal dominant limb-girdle muscular dystrophy
